Set: BL5113 (PDPK1)
Species: Homo sapiens
Database: Harmonizome dataset NURSA Protein Complexes
Set type: protein complex
Association: protein-protein complex associations by identification of protein in complex recovered using IP-MS
Measurement: protein complex by immuno-precipitation followed by mass spectrometry

Genes (26):
- DDX17 (DEAD-box helicase 17)
- DDX5 (DEAD-box helicase 5)
- DLAT (dihydrolipoamide S-acetyltransferase)
- DLST (dihydrolipoamide S-succinyltransferase)
- EEF1A1 (eukaryotic translation elongation factor 1 alpha 1)
- EIF4A1 (eukaryotic translation initiation factor 4A1)
- EIF4A2 (eukaryotic translation initiation factor 4A2)
- EXOSC4 (exosome component 4)
- HNRNPU (heterogeneous nuclear ribonucleoprotein U)
- HSPA1B (heat shock protein family A (Hsp70) member 1B)
- HSPA6 (heat shock protein family A (Hsp70) member 6)
- HSPA8 (heat shock protein family A (Hsp70) member 8)
- LMNA (lamin A/C)
- NAIF1 (nuclear apoptosis inducing factor 1)
- NHSL1 (NHS like 1)
- PDPK1 (3-phosphoinositide dependent protein kinase 1)
- PDZD2 (PDZ domain containing 2)
- PRDX1 (peroxiredoxin 1)
- RBBP7 (RB binding protein 7, chromatin remodeling factor)
- RPL11 (ribosomal protein L11)
- SSBP4 (single stranded DNA binding protein 4)
- TUBA1C (tubulin alpha 1c)
- TUBA3E (tubulin alpha 3e)
- TUBB2A (tubulin beta 2A class IIa)
- TUBB4B (tubulin beta 4B class IVb)
- TUBB6 (tubulin beta 6 class V)
